# vacquinol-1

Organism: Homo sapiens
Source: Probes & Drugs

Targets (7):
- KMT2A (lysine methyltransferase 2A): biochemical pActivity 5.55
- MAPT (microtubule associated protein tau): biochemical pActivity 4.8
- MAPK1 (mitogen-activated protein kinase 1): biochemical pActivity 4.5
- MEN1 (menin 1): biochemical pActivity 5.55
- RORC (RAR related orphan receptor C): biochemical pActivity 4.68
- NPSR1 (neuropeptide S receptor 1): biochemical pActivity 5.0
- FFP: biochemical pActivity 4.8
